Relations of Homo sapiens WWC1 in curated interaction databases, through Pathway Commons

WWC1 interacts with ABLIM1 (BioGRID) [PMID 33961781]; AIFM1 (IntAct/HPRD) [PMID 16169070]; AMOT (IntAct/BioGRID) [PMID 24255178, 24366813, 28720576, 33961781]; AMOTL1 (BioGRID) [PMID 28720576, 33961781]; APEX1 (BioGRID) [PMID 28986522]; ARMC8 (BioGRID) [PMID 28720576]; ARRDC1 (IntAct/BioGRID) [PMID 26186194, 28514442, 33961781]; ATAD3A (IntAct/BioGRID) [PMID 24366813]; ATP1A4 (BioGRID) [PMID 33961781]; ATP2A3 (BioGRID) [PMID 33961781]; BTRC (IntAct/BioGRID) [PMID 24366813, 33961781]; CAMSAP3 (IntAct) [PMID 28514442]; CDC5L (IntAct/BioGRID) [PMID 17043677, 31413325]; CDC73 (IntAct/BioGRID/HPRD) [PMID 16169070]; CDKN3 (BioGRID) [PMID 33961781]; CIT (BioGRID) [PMID 28720576, 33961781]; CNGA1 (BioGRID) [PMID 33961781]; CPVL (BioGRID) [PMID 28720576]; CSNK1E (BioGRID) [PMID 28720576]; DAG1 (IntAct/BioGRID) [PMID 28514442, 28720576, 33961781]; DCTN1 (DIP/BioGRID) [PMID 23524952, 28720576]; DDR1 (BioGRID) [PMID 35831314]; DLC1 (BioGRID) [PMID 16684779, 24682284]; DLG1 (BioGRID) [PMID 28720576]; DNAJA2 (HPRD) [PMID 12559952].
WWC1 interacts with DYNLL1 (IntAct/BioGRID) [PMID 24366813, 35271311]; DYNLL2 (IntAct/BioGRID) [PMID 24366813, 33961781, 35271311]; EPB41 (BioGRID) [PMID 33961781]; EPB41L2 (IntAct/BioGRID) [PMID 24366813, 33961781]; EPB41L3 (IntAct/BioGRID) [PMID 24366813, 33961781]; EXOC1 (IntAct/DIP) [PMID 19885391]; FAM219A (IntAct/HPRD) [PMID 16169070]; FARP2 (BioGRID) [PMID 33961781]; FBXW11 (IntAct/BioGRID) [PMID 24366813, 33961781]; FEM1A (BioGRID) [PMID 33961781]; FEZ1 (BioGRID/HPRD) [PMID 16484223]; FEZ2 (BioGRID) [PMID 16484223]; FLNC (IntAct) [PMID 28514442]; GSK3A (BioGRID) [PMID 36779422]; GSK3B (BioGRID) [PMID 36779422]; H3C1 (BioGRID) [PMID 16684779]; H3C10 (BioGRID) [PMID 16684779]; H3C11 (BioGRID) [PMID 16684779]; H3C12 (BioGRID) [PMID 16684779]; H3C2 (BioGRID) [PMID 16684779]; H3C3 (BioGRID) [PMID 16684779]; H3C4 (BioGRID) [PMID 16684779]; H3C6 (BioGRID) [PMID 16684779]; H3C7 (BioGRID) [PMID 16684779]; H3C8 (BioGRID) [PMID 16684779].
WWC1 interacts with HNRNPH1 (BioGRID) [PMID 26760575]; ID3 (BioGRID) [PMID 15081397]; KIAA0513 (HPRD) [PMID 17010949]; KRT13 (IntAct) [PMID 28514442]; KRT4 (IntAct) [PMID 28514442]; KRT6B (IntAct) [PMID 28514442]; KRT6C (IntAct) [PMID 28514442]; KRT77 (IntAct) [PMID 28514442]; LATS1 (BioGRID) [PMID 21233212, 24682284, 25023289, 33961781, 34079125]; LATS2 (BioGRID) [PMID 21233212, 24682284]; LIN7C (BioGRID) [PMID 28720576]; LONP2 (BioGRID) [PMID 33961781]; LRIF1 (BioGRID/HPRD) [PMID 16169070]; MAEA (BioGRID) [PMID 28720576]; MAPK6 (IntAct/BioGRID) [PMID 21900206]; MOCS2 (BioGRID) [PMID 33961781]; MOV10 (BioGRID) [PMID 22658674]; MPDZ (BioGRID) [PMID 28720576, 33961781]; MPP7 (BioGRID) [PMID 33961781]; MYH4 (BioGRID) [PMID 33961781]; MYO1C (BioGRID) [PMID 28720576]; MYO5A (BioGRID) [PMID 33961781]; NEK9 (IntAct) [PMID 28514442]; NF2 (BioGRID) [PMID 21233212]; NXF1 (BioGRID) [PMID 22658674].
WWC1 interacts with PALS1 (BioGRID) [PMID 28720576, 33961781]; PARD6B (IntAct/BioGRID) [PMID 26186194, 28514442, 33961781]; PARD6G (IntAct) [PMID 28514442]; PATJ (BioGRID) [PMID 28720576, 33961781]; PIP4K2C (BioGRID) [PMID 33961781]; PRKCA (BioGRID) [PMID 24682284]; PRKCI (IntAct/BioGRID) [PMID 28514442, 28720576, 33961781]; PRKCZ (IntAct/BioGRID/HPRD) [PMID 15081397, 28514442, 31980649, 33961781]; PRKN (BioGRID) [PMID 35256949]; PTPN14 (IntAct/BioGRID) [PMID 22948661, 24366813, 25023289, 27432908, 28514442, 28675297 and 2 more]; PTPN21 (IntAct/BioGRID) [PMID 27432908, 28514442, 33961781]; RAPGEF6 (BioGRID) [PMID 28720576]; RHPN1 (IntAct/BioGRID) [PMID 28514442, 33961781]; RIF1 (IntAct) [PMID 16169070]; RMND5A (BioGRID) [PMID 28720576]; SAV1 (BioGRID) [PMID 33961781]; SLC25A31 (BioGRID) [PMID 33961781]; SNX4 (IntAct/DIP) [PMID 23524952]; SSX7 (BioGRID) [PMID 33961781]; STXBP1 (BioGRID) [PMID 33961781]; TNIK (IntAct/BioGRID) [PMID 17043677, 31413325]; TRIM25 (BioGRID) [PMID 29117863]; TUBA3C (BioGRID) [PMID 33961781]; TUBGCP4 (IntAct/BioGRID) [PMID 26496610]; USP24 (IntAct) [PMID 28514442].
WWC1 interacts with USP6NL (IntAct/BioGRID) [PMID 28514442, 33961781]; USP9X (BioGRID) [PMID 28720576]; VIRMA (BioGRID) [PMID 29507755]; WWC2 (BioGRID) [PMID 24682284]; WWC3 (BioGRID) [PMID 24682284]; XPO1 (BioGRID) [PMID 26673895]; YAP1 (BioGRID) [PMID 27684187, 33961781]; YWHAB (IntAct/BioGRID) [PMID 24366813]; YWHAE (IntAct/BioGRID) [PMID 24366813, 35271311]; YWHAG (IntAct/BioGRID) [PMID 24366813, 28514442, 33961781, 35271311]; YWHAH (IntAct/BioGRID) [PMID 24366813, 28514442, 33961781]; YWHAQ (IntAct/BioGRID) [PMID 24366813]; YWHAZ (IntAct) [PMID 15161933]; ZMYND8 (BioGRID) [PMID 31753913].
WWC1 is in a complex with DDR1 (CORUM) [PMID 18190796]; NF2 (CORUM) [PMID 20159599]; PRKCZ (CORUM) [PMID 18190796].